NDUFA4 (Homo sapiens): relations recorded in curated interaction databases

NDUFA4 interacts with AAR2 (BioGRID) [PMID 28515276]; AATK (IntAct/BioGRID) [PMID 35384245]; ABCB7 (BioGRID) [PMID 27499296]; ABCD3 (BioGRID) [PMID 27499296]; ABCE1 (BioGRID) [PMID 25659154]; ABHD14A (BioGRID) [PMID 33961781]; ACACA (BioGRID) [PMID 27499296]; ACAD9 (BioGRID) [PMID 27499296]; ACADVL (BioGRID) [PMID 27499296]; ACE2 (BioGRID) [PMID 34709727]; ACSL1 (BioGRID) [PMID 27499296]; ACSL4 (BioGRID) [PMID 27499296]; ADRB2 (BioGRID) [PMID 23798571]; AFG3L2 (BioGRID) [PMID 27499296]; AGK (BioGRID) [PMID 27499296]; AGO2 (IntAct) [PMID 17932509]; AGR2 (BioGRID) [PMID 30575818]; AIFM2 (BioGRID) [PMID 27499296]; ANKRD34C (BioGRID) [PMID 31536960]; APP (IntAct/BioGRID) [PMID 21832049, 30664241]; ARHGEF10L (BioGRID) [PMID 32203420]; ATAD1 (BioGRID) [PMID 27499296]; ATAD3A (BioGRID) [PMID 27499296]; ATG9A (BioGRID) [PMID 34369648]; ATP12A (BioGRID) [PMID 33961781].
NDUFA4 interacts with ATP1A3 (BioGRID) [PMID 33961781]; ATP5F1C (BioGRID) [PMID 27499296, 31536960]; ATP5F1E (BioGRID) [PMID 27499296]; ATP5MF (BioGRID) [PMID 27499296]; ATP5MK (BioGRID) [PMID 27499296]; ATP5PB (BioGRID) [PMID 27499296]; ATP5PD (BioGRID) [PMID 27499296]; ATP5PF (BioGRID) [PMID 27499296]; ATP5PO (BioGRID) [PMID 27499296]; ATXN3 (BioGRID) [PMID 29111377, 30455355]; AXL (IntAct/BioGRID) [PMID 35384245]; B4GALT6 (BioGRID) [PMID 33961781]; BCKDK (IntAct/BioGRID) [PMID 32707033]; BIRC3 (BioGRID) [PMID 30948266]; BMI1 (BioGRID) [PMID 24457600]; BRAF (IntAct/BioGRID) [PMID 31980649]; BSG (BioGRID) [PMID 34709727]; C1QBP (BioGRID) [PMID 27499296]; CALR (BioGRID) [PMID 31536960]; CANX (BioGRID) [PMID 31536960]; CCNF (BioGRID) [PMID 36114006]; CDC42 (BioGRID) [PMID 31871319]; CDK13 (IntAct/BioGRID) [PMID 32707033]; CDK15 (IntAct/BioGRID) [PMID 23602568]; CDK9 (BioGRID) [PMID 26209609].
NDUFA4 interacts with CFTR (IntAct) [PMID 36012204]; CHCHD2 (BioGRID) [PMID 27499296]; CHCHD3 (BioGRID) [PMID 27499296]; CHD1L (BioGRID) [PMID 33961781]; CHDH (BioGRID) [PMID 27499296]; CISD1 (BioGRID) [PMID 27499296]; CISD2 (BioGRID) [PMID 27499296]; CLEC16A (BioGRID) [PMID 36538041]; CLEC4D (BioGRID) [PMID 34709727]; CLEC4E (BioGRID) [PMID 34709727]; CLPB (BioGRID) [PMID 27499296]; CLPP (IntAct/BioGRID) [PMID 26058080]; COA3 (BioGRID) [PMID 27499296, 31536960]; COIL (BioGRID) [PMID 34079125]; COQ8A (IntAct/BioGRID) [PMID 32707033]; COX11 (BioGRID) [PMID 27499296]; COX15 (IntAct/BioGRID) [PMID 29128334]; COX20 (BioGRID) [PMID 27499296]; COX4I1 (IntAct/BioGRID) [PMID 23260140, 31536960]; COX5A (IntAct/BioGRID) [PMID 23260140, 27499296]; COX6A1 (BioGRID) [PMID 27499296]; COX6B1 (IntAct) [PMID 23260140]; COX6C (IntAct/BioGRID) [PMID 23260140, 27499296, 31536960]; COX7A2 (IntAct/BioGRID) [PMID 23260140, 27499296]; COX7A2L (BioGRID) [PMID 27499296].
NDUFA4 interacts with COX7B (IntAct) [PMID 23260140]; COX7C (BioGRID) [PMID 27499296, 31536960]; COX8A (BioGRID) [PMID 27499296, 31536960]; CPT1A (BioGRID) [PMID 27499296]; CPT2 (BioGRID) [PMID 27499296]; CTSL (BioGRID) [PMID 34709727]; CUL3 (IntAct/BioGRID) [PMID 21145461, 35563538]; CUL4B (BioGRID) [PMID 28225217]; CYB5B (BioGRID) [PMID 27499296]; CYB5R3 (BioGRID) [PMID 27499296]; CYC1 (BioGRID) [PMID 27499296, 31536960]; DDR2 (IntAct/BioGRID) [PMID 35384245]; DDRGK1 (BioGRID) [PMID 32807901]; DDX19B (BioGRID) [PMID 33961781]; DHCR24 (BioGRID) [PMID 27499296]; DNAJA1 (BioGRID) [PMID 33957083]; DNAJC19 (BioGRID) [PMID 27499296]; DPF1 (IntAct) [PMID 32814053]; ECH1 (BioGRID) [PMID 27499296]; EFTUD2 (BioGRID) [PMID 28515276]; EGFR (IntAct/BioGRID) [PMID 24189400, 35384245]; EGLN3 (BioGRID) [PMID 26972000]; EPHA8 (IntAct/BioGRID) [PMID 35384245]; EPHB6 (IntAct/BioGRID) [PMID 35384245]; ERAL1 (BioGRID) [PMID 27499296].
NDUFA4 interacts with ERBB2 (IntAct/BioGRID) [PMID 24189400, 35384245]; ESRRB (BioGRID) [PMID 24189400]; FAM118B (BioGRID) [PMID 33961781]; FAM162A (BioGRID) [PMID 27499296]; FBXW7 (BioGRID) [PMID 33658012]; FGFR1 (IntAct/BioGRID) [PMID 35384245]; FGFR4 (IntAct/BioGRID) [PMID 35384245]; FIS1 (BioGRID) [PMID 27499296]; FLT1 (IntAct/BioGRID) [PMID 35384245]; FLT3 (IntAct/BioGRID) [PMID 35384245]; FLT4 (IntAct/BioGRID) [PMID 35384245]; FOXRED1 (BioGRID) [PMID 27499296]; FURIN (BioGRID) [PMID 34709727]; FZR1 (BioGRID) [PMID 33306668]; GABARAP (IntAct) [PMID 20562859]; GABARAPL1 (IntAct) [PMID 20562859]; GATA4 (BioGRID) [PMID 35182466]; GHITM (BioGRID) [PMID 27499296]; GOLPH3 (BioGRID) [PMID 27499296]; GPD1L (BioGRID) [PMID 33961781]; GUK1 (BioGRID) [PMID 27499296]; HADHA (BioGRID) [PMID 31536960]; HADHB (BioGRID) [PMID 31536960]; HARS2 (BioGRID) [PMID 33961781]; HCCS (BioGRID) [PMID 27499296].
NDUFA4 interacts with HIF1AN (BioGRID) [PMID 26972000]; HK2 (BioGRID) [PMID 27499296]; HNF4A (BIND) [PMID 14988562]; HS6ST1 (BioGRID) [PMID 33961781]; HSCB (IntAct/BioGRID) [PMID 28380382]; HSP90B1 (BioGRID) [PMID 31536960]; IFITM1 (BioGRID) [PMID 34709727]; IFITM3 (BioGRID) [PMID 34709727]; IGF1R (IntAct/BioGRID) [PMID 35384245]; ILK (IntAct/BioGRID) [PMID 23455922]; IMMT (BioGRID) [PMID 27499296]; INS (BioGRID) [PMID 32457219]; INSR (IntAct/BioGRID) [PMID 35384245]; ITFG1 (BioGRID) [PMID 25437307]; JMJD7 (IntAct/BioGRID) [PMID 24981860]; KIAA1549 (BioGRID) [PMID 31980649]; KIF23 (BioGRID) [PMID 31586073]; LETM1 (BioGRID) [PMID 27499296]; LMTK3 (IntAct/BioGRID) [PMID 35384245]; LRRK2 (IntAct) [PMID 31046837]; MAD2L2 (IntAct/BioGRID) [PMID 29656893]; MAIP1 (BioGRID) [PMID 27499296]; MAP1LC3A (IntAct) [PMID 20562859]; MAP2K7 (IntAct/BioGRID) [PMID 32707033]; MAPK6 (IntAct/BioGRID) [PMID 26972000].
NDUFA4 interacts with MAPT (IntAct) [PMID 35063084]; MCU (BioGRID) [PMID 27499296]; MERTK (IntAct/BioGRID) [PMID 35384245]; MET (IntAct/BioGRID) [PMID 35384245]; MICOS10 (BioGRID) [PMID 31536960]; MPC2 (BioGRID) [PMID 27499296]; MPV17 (BioGRID) [PMID 27499296]; MRPL14 (BioGRID) [PMID 27499296]; MT-CO2 (IntAct/BioGRID) [PMID 23260140, 31536960]; MT-CO3 (IntAct) [PMID 23260140]; MT-ND1 (IntAct) [PMID 19688755]; MT-ND4 (IntAct) [PMID 19688755]; MTCH2 (BioGRID) [PMID 27499296]; MTX2 (BioGRID) [PMID 27499296]; NDUFA10 (IntAct/BioGRID) [PMID 19688755, 27499296]; NDUFA11 (IntAct) [PMID 19688755]; NDUFA12 (IntAct/BioGRID) [PMID 19688755, 24344204, 27499296]; NDUFA13 (IntAct/BioGRID) [PMID 19688755, 27499296]; NDUFA2 (IntAct/BioGRID) [PMID 19688755, 27499296]; NDUFA5 (IntAct/BioGRID) [PMID 19688755, 27499296]; NDUFA6 (IntAct/BioGRID) [PMID 12611891, 19688755, 27499296]; NDUFA7 (IntAct/BioGRID) [PMID 19688755, 27499296]; NDUFA8 (IntAct/BioGRID) [PMID 19688755, 27499296]; NDUFA9 (IntAct/BioGRID) [PMID 19688755, 27499296, 31536960]; NDUFAF2 (BioGRID) [PMID 27499296].
NDUFA4 interacts with NDUFAF3 (BioGRID) [PMID 27499296]; NDUFB1 (BioGRID) [PMID 27499296]; NDUFB10 (IntAct/BioGRID) [PMID 19688755, 27499296]; NDUFB11 (IntAct/BioGRID) [PMID 19688755, 27499296]; NDUFB3 (IntAct/BioGRID) [PMID 19688755, 27499296]; NDUFB4 (BioGRID) [PMID 27499296]; NDUFB5 (IntAct/BioGRID) [PMID 19688755, 27499296]; NDUFB7 (IntAct/BioGRID) [PMID 19688755, 27499296]; NDUFB8 (IntAct/BioGRID) [PMID 19688755, 27499296]; NDUFB9 (IntAct/BioGRID) [PMID 19688755, 27499296]; NDUFC2 (IntAct) [PMID 19688755]; NDUFS1 (IntAct/BioGRID) [PMID 19688755, 27499296]; NDUFS2 (IntAct/BioGRID) [PMID 19688755, 27499296]; NDUFS3 (IntAct/BioGRID) [PMID 19688755, 27499296, 31536960]; NDUFS4 (IntAct/BioGRID) [PMID 19688755, 27499296]; NDUFS5 (IntAct/BioGRID) [PMID 19688755, 27499296]; NDUFS6 (IntAct/BioGRID) [PMID 19688755, 27499296]; NDUFS7 (IntAct/BioGRID) [PMID 19688755, 27499296, 31536960]; NDUFS8 (IntAct/BioGRID) [PMID 19688755, 27499296]; NDUFV1 (IntAct/BioGRID) [PMID 19688755, 27499296]; NDUFV2 (IntAct/BioGRID) [PMID 19688755, 27499296]; NDUFV3 (IntAct) [PMID 19688755]; NFS1 (BioGRID) [PMID 27499296]; NIPSNAP1 (BioGRID) [PMID 27499296, 31536960]; NIPSNAP2 (BioGRID) [PMID 27499296].
NDUFA4 interacts with NME2 (BioGRID) [PMID 33961781]; NNT (BioGRID) [PMID 27499296]; NR2C2 (BioGRID) [PMID 30463901]; NRBP2 (IntAct/BioGRID) [PMID 32707033]; NRP1 (BioGRID) [PMID 34709727]; NTRK1 (IntAct/BioGRID) [PMID 35384245]; NTRK3 (IntAct/BioGRID) [PMID 35384245]; NUDCD1 (IntAct) [PMID 29021621]; OCIAD1 (BioGRID) [PMID 27499296]; OTUB1 (IntAct/BioGRID) [PMID 26752685]; OXA1L (BioGRID) [PMID 27499296]; PAM16 (BioGRID) [PMID 27499296]; PARK7 (BioGRID) [PMID 19822128]; PARP16 (IntAct/BioGRID) [PMID 24981860]; PARP2 (IntAct) [PMID 21812934]; PDCD10 (BioGRID) [PMID 33961781]; PDGFRB (IntAct/BioGRID) [PMID 35384245]; PDHA1 (BioGRID) [PMID 31536960, 34079125]; PDHB (BioGRID) [PMID 31536960]; PHKG2 (IntAct/BioGRID) [PMID 23455922]; PI4KA (BioGRID) [PMID 27499296]; PJA2 (BioGRID) [PMID 35918402]; PLEKHA4 (BioGRID) [PMID 31091453]; PNKD (IntAct) [PMID 23260140]; POLDIP2 (BioGRID) [PMID 27499296].
NDUFA4 interacts with POU5F1 (BioGRID) [PMID 26687479]; PPM1E (IntAct/BioGRID) [PMID 27880917]; PRDM16 (BioGRID) [PMID 30462309]; PRKD3 (IntAct/BioGRID) [PMID 32707033]; PRKN (BioGRID) [PMID 35256949, 35987950]; PSKH2 (IntAct/BioGRID) [PMID 32707033]; PTGES2 (BioGRID) [PMID 27499296]; RAB39B (BioGRID) [PMID 33961781]; RAB5IF (BioGRID) [PMID 27499296, 31536960]; RAD51D (BioGRID) [PMID 33961781]; RAF1 (BioGRID) [PMID 36244648]; RDH13 (BioGRID) [PMID 27499296]; RECQL4 (BioGRID) [PMID 29229926]; RFTN1 (BioGRID) [PMID 33961781]; RHBDD1 (BioGRID) [PMID 26300397]; RIPK4 (IntAct/BioGRID) [PMID 26972000]; RMND1 (BioGRID) [PMID 27499296]; RNF2 (BioGRID) [PMID 24457600]; ROMO1 (BioGRID) [PMID 27499296]; ROR2 (IntAct/BioGRID) [PMID 35384245]; ROS1 (IntAct/BioGRID) [PMID 35384245]; RPS6KA5 (IntAct/BioGRID) [PMID 32707033]; RPS6KL1 (IntAct/BioGRID) [PMID 32707033]; RTCA (BioGRID) [PMID 33961781]; SAMM50 (BioGRID) [PMID 27499296].
NDUFA4 interacts with SCCPDH (BioGRID) [PMID 27499296]; SCO1 (IntAct/BioGRID) [PMID 23260140, 27499296]; SCO2 (BioGRID) [PMID 27499296]; SDHB (BioGRID) [PMID 27499296]; SFXN1 (IntAct/BioGRID) [PMID 27499296, 29568061, 34079125]; SFXN3 (BioGRID) [PMID 27499296]; SFXN4 (BioGRID) [PMID 27499296]; SLC16A1 (BioGRID) [PMID 27499296]; SLC16A11 (IntAct) [PMID 28666119]; SLC25A1 (BioGRID) [PMID 27499296]; SLC25A10 (BioGRID) [PMID 27499296]; SLC25A11 (BioGRID) [PMID 27499296]; SLC25A12 (BioGRID) [PMID 27499296]; SLC25A13 (IntAct) [PMID 23260140]; SLC25A24 (BioGRID) [PMID 27499296]; SLC25A3 (BioGRID) [PMID 27499296]; SLC25A4 (BioGRID) [PMID 27499296]; SLC25A6 (BioGRID) [PMID 27499296]; SNAP29 (BioGRID) [PMID 27499296]; SOCS1 (IntAct/BioGRID) [PMID 31980649]; SOCS6 (BioGRID) [PMID 28883622]; SSH1 (BioGRID) [PMID 28675297]; ST3GAL4 (BioGRID) [PMID 33961781]; STEAP2 (BioGRID) [PMID 33961781]; STEAP3 (BioGRID) [PMID 33961781].
NDUFA4 interacts with STK32C (IntAct/BioGRID) [PMID 32707033]; STOML2 (BioGRID) [PMID 27499296]; STYK1 (IntAct/BioGRID) [PMID 35384245]; TAMM41 (BioGRID) [PMID 27499296]; TBC1D32 (BioGRID) [PMID 32060556]; TBRG4 (BioGRID) [PMID 27499296]; TEK (IntAct/BioGRID) [PMID 35384245]; TEX101 (IntAct/BioGRID) [PMID 30097533]; TIMM21 (BioGRID) [PMID 27499296]; TIMM29 (BioGRID) [PMID 27499296]; TIMM44 (BioGRID) [PMID 27499296]; TIMM50 (BioGRID) [PMID 27499296]; TIMMDC1 (BioGRID) [PMID 27499296]; TMEM126A (BioGRID) [PMID 27499296]; TMEM177 (BioGRID) [PMID 27499296]; TMEM205 (BioGRID) [PMID 27499296]; TMEM70 (BioGRID) [PMID 27499296]; TMPRSS11B (BioGRID) [PMID 34709727]; TMPRSS2 (BioGRID) [PMID 34709727]; TMPRSS4 (BioGRID) [PMID 34709727]; TNF (BioGRID) [PMID 27545878]; TOMM40 (BioGRID) [PMID 27499296, 31536960]; TOMM5 (BioGRID) [PMID 31536960]; TOP3B (BioGRID) [PMID 34709727]; TRIM31 (BioGRID) [PMID 34650049].
NDUFA4 interacts with TSC22D1 (IntAct) [PMID 17353931]; TUBA4A (BioGRID) [PMID 33961781]; TYRO3 (IntAct/BioGRID) [PMID 35384245]; UBL4A (BioGRID) [PMID 23246001]; UFL1 (BioGRID) [PMID 32807901]; ULK4 (IntAct/BioGRID) [PMID 32707033]; UQCC1 (BioGRID) [PMID 27499296]; UQCC2 (BioGRID) [PMID 27499296]; UQCRB (BioGRID) [PMID 27499296]; UQCRC2 (BioGRID) [PMID 27499296, 31536960]; UQCRFS1 (BioGRID) [PMID 27499296]; UQCRQ (BioGRID) [PMID 27499296, 31536960]; UST (BioGRID) [PMID 33961781]; VDAC2 (BioGRID) [PMID 31536960]; VDAC3 (BioGRID) [PMID 31536960]; VIRMA (BioGRID) [PMID 29507755]; WRAP73 (IntAct) [PMID 17353931]; WWP2 (BioGRID) [PMID 31048545]; XRCC2 (BioGRID) [PMID 33961781]; ZC3H18 (BioGRID) [PMID 29298432]; ZNF782 (BioGRID) [PMID 31536960]; ZRANB1 (BioGRID) [PMID 35944360].
NDUFA4 is affected by copper cation (IntAct) [PMID 14681455, 30030361, 30030519]; heme (IntAct) [PMID 14681455, 30030361, 30030519].
NDUFA4 is in a complex with COX4I1 (IntAct) [PMID 14681455, 30030361, 30030519]; COX5A (IntAct) [PMID 14681455, 30030361, 30030519]; COX5B (IntAct) [PMID 14681455, 30030361, 30030519]; COX6A1 (IntAct) [PMID 14681455, 30030361, 30030519]; COX6B1 (IntAct) [PMID 14681455, 30030361, 30030519]; COX6C (IntAct) [PMID 14681455, 30030361, 30030519]; COX7A2 (IntAct) [PMID 14681455, 30030361, 30030519]; COX7B (IntAct) [PMID 14681455, 30030361, 30030519]; COX7C (IntAct) [PMID 14681455, 30030361, 30030519]; COX8A (IntAct) [PMID 14681455, 30030361, 30030519]; MT-CO1 (IntAct) [PMID 14681455, 30030361, 30030519]; MT-CO2 (IntAct) [PMID 14681455, 30030361, 30030519]; MT-CO3 (IntAct) [PMID 14681455, 30030361, 30030519]; MT-ND1 (CORUM) [PMID 12611891]; MT-ND2 (CORUM) [PMID 12611891]; MT-ND3 (CORUM) [PMID 12611891]; MT-ND4 (CORUM) [PMID 15317750]; MT-ND4L (CORUM) [PMID 12611891]; MT-ND5 (CORUM) [PMID 12611891, 15317750]; MT-ND6 (CORUM) [PMID 12611891]; NDUFA1 (CORUM) [PMID 12611891]; NDUFA10 (CORUM) [PMID 12611891]; NDUFA11 (CORUM) [PMID 12611891]; NDUFA12 (CORUM) [PMID 12611891]; NDUFA13 (CORUM) [PMID 12611891].
NDUFA4 is in a complex with NDUFA2 (CORUM) [PMID 12611891]; NDUFA3 (CORUM) [PMID 12611891]; NDUFA5 (CORUM) [PMID 12611891]; NDUFA6 (CORUM) [PMID 12611891]; NDUFA7 (CORUM) [PMID 12611891]; NDUFA8 (CORUM) [PMID 12611891]; NDUFA9 (CORUM) [PMID 12611891]; NDUFAB1 (CORUM) [PMID 12611891, 15317750]; NDUFB1 (CORUM) [PMID 12611891, 15317750]; NDUFB10 (CORUM) [PMID 12611891, 15317750]; NDUFB11 (CORUM) [PMID 12611891, 15317750]; NDUFB2 (CORUM) [PMID 12611891, 15317750]; NDUFB3 (CORUM) [PMID 12611891, 15317750]; NDUFB4 (CORUM) [PMID 12611891, 15317750]; NDUFB5 (CORUM) [PMID 12611891, 15317750]; NDUFB6 (CORUM) [PMID 12611891, 15317750]; NDUFB7 (CORUM) [PMID 12611891, 15317750]; NDUFB8 (CORUM) [PMID 12611891, 15317750]; NDUFB9 (CORUM) [PMID 12611891, 15317750]; NDUFC1 (CORUM) [PMID 12611891]; NDUFC2 (CORUM) [PMID 12611891, 15317750]; NDUFS1 (CORUM) [PMID 12611891]; NDUFS2 (CORUM) [PMID 12611891]; NDUFS3 (CORUM) [PMID 12611891]; NDUFS4 (CORUM) [PMID 12611891].
NDUFA4 is in a complex with NDUFS5 (CORUM) [PMID 12611891]; NDUFS6 (CORUM) [PMID 12611891]; NDUFS7 (CORUM) [PMID 12611891]; NDUFS8 (CORUM) [PMID 12611891]; NDUFV1 (CORUM) [PMID 12611891]; NDUFV2 (CORUM) [PMID 12611891]; NDUFV3 (CORUM) [PMID 12611891].